Organism: Homo sapiens
Source: HGNC gene groups

Members (21):
APOA1, APOA2, APOA4, APOA5, APOB, APOC1, APOC2, APOC3, APOC4, APOD, APOE, APOF, APOH, APOL1, APOL2, APOL3, APOL4, APOL5, APOL6, APOM, APOO

Gene group: Apolipoproteins (APO)
Protein or apolipoprotein associated with High-Density Lipoproteins (HDL), a class of proteins involved in lipid (cholesterol, phospholipids and triacylglycerol) metabolism in the body fluids. HDL are formed in the liver and are involved in reverse cholesterol transport, the transport of cholesterol from peripherical tissues to the liver. Apolipoproteins are proteins which are specifically associated with lipoproteins, which is not the case for all the proteins associated with HDL or with the other lipoprotein classes.
Identifier: HGNC group 405
